# PID_HES_HEY_PATHWAY

Organism: Rattus norvegicus
Source: MSigDB C2, Enrichment Map gene sets
Note: members projected from human orthologs

Genes (40):
- Ctbp1 (C-terminal binding protein 1)
- Rbbp8 (RB binding protein 8, endonuclease)
- Crebbp (CREB binding lysine acetyltransferase)
- Bglap (bone gamma-carboxyglutamate protein)
- Gata1 (GATA binding protein 1)
- Hes1 (hes family bHLH transcription factor 1)
- Cd4 (Cd4 molecule)
- Myod1 (myogenic differentiation 1)
- Cdkn1b (cyclin-dependent kinase inhibitor 1B)
- Rb1 (RB transcriptional corepressor 1)
- Arnt (aryl hydrocarbon receptor nuclear translocator)
- Parp1 (poly (ADP-ribose) polymerase 1)
- Ncoa1 (nuclear receptor coactivator 1)
- Maml1 (mastermind-like transcriptional coactivator 1)
- Yy1 (YY1 transcription factor)
- Ar (androgen receptor)
- Ascl1 (achaete-scute family bHLH transcription factor 1)
- Twist1 (twist family bHLH transcription factor 1)
- Runx2 (RUNX family transcription factor 2)
- Hey2 (hes-related family bHLH transcription factor with YRPW motif 2)
- Hif1a (hypoxia inducible factor 1 subunit alpha)
- Hes6 (hes family bHLH transcription factor 6)
- Gata6 (GATA binding protein 6)
- Tcf3 (transcription factor 3)
- E2f1 (E2F transcription factor 1)
- Hdac1 (histone deacetylase 1)
- Ncor2 (nuclear receptor co-repressor 2)
- Gata4 (GATA binding protein 4)
- Ptf1a (pancreas associated transcription factor 1a)
- Gaa (alpha glucosidase)
- Kdm1a (lysine demethylase 1A)
- Maml2 (mastermind-like transcriptional coactivator 2)
- Jak2 (Janus kinase 2)
- Id1 (inhibitor of DNA binding 1)
- Ghr (growth hormone receptor)
- Stat3 (signal transducer and activator of transcription 3)
- Camk2d (calcium/calmodulin-dependent protein kinase II delta)
- Neurog3 (neurogenin 3)
- Notch1 (notch receptor 1)
- Tle1 (TLE family member 1, transcriptional corepressor)
